# malate dehydrogenase (decarboxylating) (NAD+) activity

Organism: Pseudomonas aeruginosa PAO1
Source: Gene Ontology annotations
Aspect: molecular function
Evidence codes: IEA electronic annotation

Catalysis of the reaction: (S)-malate + NAD+ = pyruvate + CO2 + NADH.

Genes annotated directly (1):
- PA3471 (NAD-dependent malic enzyme): enables, IEA

Identifier: GO:0004471
Synonyms: malate dehydrogenase (oxaloacetate-decarboxylating) activity
Parent terms: is a malic enzyme activity; is a oxidoreductase activity, acting on the CH-OH group of donors, NAD or NADP as acceptor
